# Defective CFTR causes cystic fibrosis

Organism: Homo sapiens
Source: miEAA, miRPathDB Reactome mature

microRNAs (9):
- hsa-miR-324-5p
- hsa-miR-653-5p
- hsa-miR-615-3p
- hsa-miR-186-5p
- hsa-miR-488-3p
- hsa-miR-651-3p
- hsa-miR-100-5p
- hsa-miR-423-3p
- hsa-miR-331-3p
